Organism: Schizosaccharomyces pombe
Source: PomBase single-locus phenotype annotations

Genes whose perturbation gives this phenotype (1):
- paa1 (serine/threonine protein phosphatase PP2A scaffold subunit Paa1): paa1::ura4+ (disruption, Not assayed or wild type, microscopy) PMID:9078365

Phenotype: inviable after spore germination, without cell division, spheroid cell
A phenotype in which a spore germinates to produce an inviable cell that does not divide, and that is shaped in the form of a spheroid. In spheroid cells, there is much less difference between the long and short axes of the cell than in wild type.
Identifier: FYPO:0002762
Synonyms: inviable after spore germination, undivided spheroid cell; inviable following spore germination, without cell division, spheroid cell; inviable germinated spore, without cell division, spheroid cell; lethal after spore germination, without cell division, spheroid cell
Parent terms: is a inviable after spore germination, without cell division; is a inviable spheroid vegetative cell
